# mitochondrial calcium ion homeostasis

Organism: Canis lupus familiaris
Source: Gene Ontology annotations
Aspect: biological process
Evidence codes: IBA biological aspect of ancestor; IEA electronic annotation

Any process involved in the maintenance of an internal steady state of calcium ions within the cytoplasm of a cell or between mitochondria and their surroundings.

Genes annotated directly (3):
- MICU1 (mitochondrial calcium uptake 1): involved in, IBA; IEA
- MICU2 (mitochondrial calcium uptake 2): involved in, IBA; IEA
- MICU3 (mitochondrial calcium uptake family member 3): involved in, IBA; IEA

Genes annotated directly: involved in, IEA (6):
MAIP1, LETM1, ANXA6, C19orf12, SLC8A3, AFG3L2

Genes annotated directly: involved in, IEA; IBA (4):
- PDZD8 (PDZ domain containing 8)
- SMDT1 (single-pass membrane protein with aspartate rich tail 1)
- MCUB (mitochondrial calcium uniporter dominant negative subunit beta)
- MCU (mitochondrial calcium uniporter)

Further genes annotated to more specific terms (5):
MCUR1 TGM2 SLC25A23 FATE1 A0A8I3MUS1

Identifier: GO:0051560
Synonyms: calcium ion homeostasis in mitochondria; calcium ion homeostasis in mitochondrion; mitochondrial calcium ion concentration regulation; regulation of calcium ion concentration in mitochondria; regulation of calcium ion concentration in mitochondrion; regulation of mitochondrial calcium ion concentration
Parent terms: is a intracellular calcium ion homeostasis
Child terms with annotated genes: positive regulation of mitochondrial calcium ion concentration (7); negative regulation of mitochondrial calcium ion concentration (3)
